Organism: Mus musculus
Source: Alliance of Genome Resources disease annotations
Evidence codes: IEA electronic annotation

Associated genes (10):
- Myh6 (myosin, heavy polypeptide 6, cardiac muscle, alpha): implicated via orthology, IEA based on Mhc (Dme)
- Myh15 (myosin, heavy chain 15): implicated via orthology, IEA based on Mhc (Dme)
- Myh1 (myosin, heavy polypeptide 1, skeletal muscle, adult): implicated via orthology, IEA based on Mhc (Dme)
- Myh7b (myosin, heavy chain 7B, cardiac muscle, beta): implicated via orthology, IEA based on Mhc (Dme)
- Myh4 (myosin, heavy polypeptide 4, skeletal muscle): implicated via orthology, IEA based on Mhc (Dme)
- Myh13 (myosin, heavy polypeptide 13, skeletal muscle): implicated via orthology, IEA based on Mhc (Dme)
- Myh7 (myosin, heavy polypeptide 7, cardiac muscle, beta): implicated via orthology, IEA based on MYH7 (Hsa), Mhc (Dme)
- Myh3 (myosin, heavy polypeptide 3, skeletal muscle, embryonic): implicated via orthology, IEA based on Mhc (Dme)
- Myh8 (myosin, heavy polypeptide 8, skeletal muscle, perinatal): implicated via orthology, IEA based on Mhc (Dme)
- Myh2 (myosin, heavy polypeptide 2, skeletal muscle, adult): implicated via orthology, IEA based on Mhc (Dme)

Disease: dilated cardiomyopathy 1S
A dilated cardiomyopathy that has material basis in mutation in the MYH7 gene on chromosome 14q12.
Identifier: DOID:0110454
Synonyms: CMD1S
Parent terms: is a autosomal dominant disease; is a left ventricular noncompaction; is a dilated cardiomyopathy
